paraplegia
Xenopus tropicalis, Alliance of Genome Resources disease annotations

Severe or complete loss of motor function in the lower extremities and lower portions of the trunk. This condition is most often associated with SPINAL CORD DISEASES, although BRAIN DISEASES; PERIPHERAL NERVOUS SYSTEM DISEASES; NEUROMUSCULAR DISEASES; and MUSCULAR DISEASES may also cause bilateral leg weakness.

Identifier: DOID:607
Synonyms: ataxic paraplegia; Cerebral Paraplegia; Flaccid Paraplegia; lower paraplegia; Paralysis, Legs; Paralysis, Lower Extremities
Parent terms: is a central nervous system disease; is a Paralysis
Child terms with annotated genes: hereditary spastic paraplegia (130)
Evidence codes: IEA electronic annotation

Associated genes (6):
- foxo4 (forkhead box O4): marker via orthology, IEA based on Foxo4 (Rno)
- atg7 (autophagy related 7): marker via orthology, IEA based on Atg7 (Rno)
- nos2 (nitric oxide synthase 2): marker via orthology, IEA based on Nos2 (Rno)
- becn1 (beclin 1, autophagy related): marker via orthology, IEA based on Becn1 (Rno)
- dars1 (aspartyl-tRNA synthetase 1): implicated via orthology, IEA based on DARS1 (Hsa)
- akt1 (AKT serine/threonine kinase 1): marker via orthology, IEA based on Akt1 (Rno)

Further genes annotated to more specific terms (130):
- abhd16a (abhydrolase domain containing 16A)
- afg3l2 (AFG3-like AAA ATPase 2)
- aldh18a1 (aldehyde dehydrogenase 18 family member A1)
- als2 (ALS2, alsin Rho guanine nucleotide exchange factor)
- amfr (autocrine motility factor receptor)
- ampd2 (adenosine monophosphate deaminase 2)
- ap4b1 (adaptor related protein complex 4 subunit beta 1)
- ap4e1 (adaptor related protein complex 4 subunit epsilon 1)
- ap4m1 (adaptor related protein complex 4 subunit mu 1)
- ap4s1 (adaptor related protein complex 4, sigma 1 subunit)
- arl6ip1 (ARL6 interacting reticulophagy regulator 1)
- atl1 (atlastin GTPase 1)
- atl2 (atlastin GTPase 2)
- atl3 (atlastin GTPase 3)
- atp13a2 (ATPase cation transporting 13A2)
- atp13a3 (ATPase type 13A3)
- atp13a4 (ATPase type 13A4)
- atp13a5 (ATPase type 13A5)
- atp13a5l (ATPase type 13A5 like gene 1)
- atp13al (ATPase type 13A like)
- atp5mc2 (ATP synthase membrane subunit c locus 2)
- atp5mc3 (ATP synthase membrane subunit c locus 3)
- b4galnt1 (beta-1,4-N-acetyl-galactosaminyl transferase 1)
- borcs7 (BLOC-1 related complex subunit 7)
- bscl2 (Berardinelli-Seip congenital lipodystrophy 2 (seipin))
- c4h19orf12 (chromosome 4 C19orf12 homolog)
- capn1 (calpain 1, (mu/I) large subunit)
- capn10l (calpain 10-like)
- capn11 (calpain 11, (mu/I) large subunit a)
- capn13 (calpain 13)
- capn14 (calpain 14)
- capn2 (calpain 2)
- capn3 (calpain 3)
- capn8 (calpain 8 gene 1)
- capn8.3 (calpain 8 gene 3)
- capn8.5 (calpain 8 gene 5)
- capn8.6 (calpain 8 gene 6)
- capn9 (calpain 9)
- cpt1al (carnitine palmitoyltransferase 1A (liver) like)
- cyp2u1 (cytochrome P450 family 2 subfamily U member 1)
- cyp7b1 (cytochrome P450 family 7 subfamily B member 1)
- ddhd1 (DDHD domain containing 1)
- ddhd2 (DDHD domain containing 2)
- dnm1l (dynamin 1-like)
- dstyk (dual serine/threonine and tyrosine protein kinase)
- entpd1 (ectonucleoside triphosphate diphosphohydrolase 1)
- erlin1 (ER lipid raft associated 1)
- erlin2 (ER lipid raft associated 2)
- fa2h (fatty acid 2-hydroxylase)
- fars2 (phenylalanyl-tRNA synthetase 2, mitochondrial)
- ficd (FIC domain containing)
- gba2 (glucosidase, beta (bile acid) 2)
- gjc2 (gap junction protein gamma 2)
- hpdl (4-hydroxyphenylpyruvate dioxygenase like)
- hspd1 (heat shock protein family D (Hsp60) member 1)
- iba57 (IBA57, iron-sulfur cluster assembly)
- kif1a (kinesin family member 1A)
- kif1b (kinesin family member 1B)
- kif1c (kinesin family member 1C)
- kif20a (kinesin family member 20A)
- kif5a (kinesin family member 5A)
- kif5b (kinesin family member 5B)
- kif5c (kinesin family member 5C)
- kpna3 (karyopherin alpha 3 (importin alpha 4))
- l1cam (L1 cell adhesion molecule)
- l2hgdh (L-2-hydroxyglutarate dehydrogenase)
- LOC100494846 (probable cation-transporting ATPase 13A5)
- LOC100495980 (calpain-2 catalytic subunit)
- LOC101730581 (calpain-8)
- LOC108647647 (calpain-8-like)
- LOC116406486 (probable cation-transporting ATPase 13A4)
- mag (myelin associated glycoprotein)
- mars1 (methionyl-tRNA synthetase 1)
- mars2 (methionyl-tRNA synthetase 2, mitochondrial)
- MGC108429 (MGC108429 protein)
- mx1 (MX dynamin-like GTPase 1)
- nfasc (neurofascin)
- nfu1 (NFU1 iron-sulfur cluster scaffold)
- nipa1 (NIPA magnesium transporter 1)
- nipa2 (NIPA magnesium transporter 2)
- nipal1 (NIPA-like domain containing 1)
- nipal4 (NIPA-like domain containing 4)
- nrcam (neuronal cell adhesion molecule)
- nt5c2 (5'-nucleotidase, cytosolic II)
- opa3 (optic atrophy 3 (autosomal recessive, with chorea and spastic paraplegia))
- pcyt2 (phosphate cytidylyltransferase 2, ethanolamine)
- pi4ka (phosphatidylinositol 4-kinase, catalytic, alpha)
- plp1 (proteolipid protein 1)
- pnpla6 (patatin like phospholipase domain containing 6)
- pnpla7 (patatin-like phospholipase domain containing 7)
- psmc4 (proteasome 26S subunit, ATPase 4)
- reep1 (receptor accessory protein 1)
- reep2 (receptor accessory protein 2)
- reep3 (receptor accessory protein 3)
- reep4 (receptor accessory protein 4)
- reep5 (receptor accessory protein 5)
- reep6 (receptor accessory protein 6)
- rnf170 (ring finger protein 170)
- rtn2 (reticulon 2)
- rtn3 (reticulon 3)
- rtn4 (reticulon 4)
- sec23ip (SEC23 interacting protein)
- selenoi (selenoprotein I)
- slc1a4 (solute carrier family 1 (glutamate/neutral amino acid transporter), member 4)
- slc33a1 (solute carrier family 33 (acetyl-CoA transporter), member 1)
- snapc4 (small nuclear RNA activating complex polypeptide 4)
- sod1 (superoxide dismutase 1)
- spart (spartin)
- spast (spastin)
- spg11 (SPG11, spatacsin vesicle trafficking associated)
- spg21 (SPG21, maspardin)
- spg7 (spastic paraplegia 7 (pure and complicated autosomal recessive))
- sptan1 (spectrin, alpha, non-erythrocytic 1)
- sptssa (serine palmitoyltransferase small subunit A)
- tbcb (tubulin folding cofactor B)
- tecpr2 (tectonin beta-propeller repeat containing 2)
- tfg (trafficking from ER to golgi regulator)
- tmem63c (transmembrane protein 63C)
- tomm70 (translocase of outer mitochondrial membrane 70)
- trpm1 (transient receptor potential cation channel subfamily M member 1)
- trpm3 (transient receptor potential cation channel, subfamily M, member 3)
- trpm7 (transient receptor potential cation channel subfamily M member 7)
- ubap1 (ubiquitin associated protein 1)
- uchl1 (ubiquitin C-terminal hydrolase L1)
- vamp1 (vesicle associated membrane protein 1)
- vps37a (vacuolar protein sorting 37 homolog A)
- washc5 (WASH complex subunit 5)
- XB5892783 (provisional ortholog of transient receptor potential cation channel subfamily M member 7)
- XB5953084 (provisional ortholog of kinesin family member 20A)
- zfyve26 (zinc finger FYVE-type containing 26)
